microRNA set: C6orf211
Species: Homo sapiens
Database: miEAA, NPInter mature

microRNAs (65):
hsa-miR-101-3p hsa-miR-10b-3p hsa-miR-126-3p hsa-miR-130a-3p hsa-miR-130b-3p hsa-miR-1323 hsa-miR-147a hsa-miR-148a-3p hsa-miR-148b-3p hsa-miR-152-3p hsa-miR-181d-5p hsa-miR-196a-3p hsa-miR-198 hsa-miR-19a-3p hsa-miR-19b-1-5p hsa-miR-205-3p hsa-miR-216a-3p hsa-miR-216b-5p hsa-miR-2909 hsa-miR-299-3p hsa-miR-301a-3p hsa-miR-301b-3p hsa-miR-3065-3p hsa-miR-30a-3p hsa-miR-30d-3p
hsa-miR-30e-3p hsa-miR-3143 hsa-miR-3145-3p hsa-miR-3163 hsa-miR-3180-3p hsa-miR-32-3p hsa-miR-384 hsa-miR-4256 hsa-miR-4295 hsa-miR-454-3p hsa-miR-488-3p hsa-miR-494-3p hsa-miR-495-3p hsa-miR-498-5p hsa-miR-518a-3p hsa-miR-519a-3p hsa-miR-519b-3p hsa-miR-519c-3p hsa-miR-520a-3p hsa-miR-525-3p hsa-miR-527 hsa-miR-543 hsa-miR-548a-3p hsa-miR-548b-3p hsa-miR-548c-3p
hsa-miR-548e-3p hsa-miR-548f-3p hsa-miR-548o-3p hsa-miR-5688 hsa-miR-570-3p hsa-miR-579-3p hsa-miR-590-3p hsa-miR-624-3p hsa-miR-656-3p hsa-miR-664a-3p hsa-miR-7-1-3p hsa-miR-7-2-3p hsa-miR-770-5p hsa-miR-888-3p hsa-miR-944
